# L-proline import across plasma membrane

Organism: Macaca mulatta
Source: Gene Ontology annotations
Aspect: biological process
Evidence codes: IBA biological aspect of ancestor; IEA electronic annotation

The directed movement of L-proline from outside of a cell, across the plasma membrane and into the cytosol.

Genes annotated directly (1):
- SLC6A20 (solute carrier family 6 member 20): involved in, IBA; IEA

Identifier: GO:1904271
Synonyms: L-proline import into cell
Parent terms: is a L-proline transmembrane transport; is a proline import across plasma membrane
